# FOXF2 (forkhead box F2)

Organism: Homo sapiens
Source: ChEA3 tissue library, osteoblast
Content: genes co-expressed with the factor in samples of this tissue

Co-expressed genes (299):
TCIM, F10, RP11-78F17.3, TBX4, IRAK3, CFAP126, SOD3, MASP1, TBX5, ALDH1A1, OLFM4, SIM1, FOXF1, TWIST2, RIPOR3, MEIS1, BRINP2, AC114755.3, OSR2, ISL2, S1PR3, ADH1B, ZNF519P3, CRABP1, CPXM2,
EPHB6, SALL1, BHLHE22, SOCS1, RAB3D, ACVRL1, SOD2, EIF4BP2, HSD11B1, ADCY3, HLA-H, APCDD1, SYPL2, CYP7B1, ADAM33, RASL11A, ADM, CHRM2, PLEKHA6, CLIC6, LINC02572, FBLN2, CHRDL1, TTTY25P, DAB1,
MAB21L1, ADH1A, SNX19P2, PTK2B, OAF, REXO1L2P, SAA2-SAA4, PRIMA1, IRS2, DKK1, OR7E4P, SFRP1, CYP19A1, OTULINL, PRSS59P, C1QTNF1, RASL11B, APOD, COL7A1, SHC3, CLDN7, CNNM1, SHOX2, RP3-509I19.1, CD79B,
CIMAP1B, ADGRD1, TNFAIP2, C1R, LMTK3, SECTM1, WNT2, RGL3, GPRC5B, GRK5, GLUL, GLDN, IL15RA, CEBPB, PCDH8, TNFSF13B, SLC10A6, TBX3, CTD-2545G14.7, HCG4P11, PGM5P4, C3, ECE1, STOM, PDZK1IP1,
TRANK1, NYNRIN, RARRES1, CLU, SLC39A8, FBLN1, RBMS1P1, DPT, OR7D4, LYPD3, HOXD12, TLE1, ANO4, PGM5, RASL12, SERINC2, CEBPD, POM121L7P, FAM167B, EDNRB, RP11-589F5.4, AC018738.2, HOXC13, SAA2, PRKG2,
POU2AF3, PISD, ROM1, CDC20P1, STRA6, RP11-111F16.2, ASTN1, SORBS1, C1RL, RP11-15E1.6, PSG9, POM121L9P, MYLKP1, C1S, CD7, IRX1, ADRA1B, GPR153, JAK3, ATXN7L2, KRT8P48, CLDN23, ZFP36, ACKR4, MARCHF10,
GRTP1, CSF1, TDRD10, SERPING1, ALDH3B1, IRX2-DT, MBL3P, YPEL4, EIF4A2P3, RGCC, OR13C2, CBX7, KRT38, GALNT15, CAPN3, LGALS9, TNFSF12, BMP4, NDN, GGTLC2, TYMP, GJD3, MBL1P, STAT5B, CHKB-CPT1B,
SLC40A1, PDK4, CP, SNCAIP, ELF3, NYAP1, PKD1L2, HPSE2, AGTRAP, RPL3P2, TMEM140, TBKBP1, ADGRA2, MAGEC2, GRIA1, LDB1, UNC93B2, LY75-CD302, TWIST1, SLC26A6, POM121L1P, MGAT1, RP11-396M11.1, CD1D, CFB,
IRF2BPL, TNFSF14, EHD3, S1PR2, POM121L3P, XPC, PRR5, METTL25B, OSR1, RP11-44N12.4, ARID3A, ZBTB16, CDC42EP4, CFD, RP1-4G17.5, SHOX, POR, NAMPTP1, TMT1A, PIK3R1, TERT, PCDH8P1, ISL1, TPRA1, EEPD1,
MAOA, C10orf105, BATF2, AADACL4, CLUHP1, CTD-2230M5.3, DEFB129, KRTAP13-6P, MED15P4, NDUFA5P8, RP11-715L17.1, RPL7AP12, TIMM17BP1, TRIM51DP, OPRL1, XXBAC-BPG246D15.9, RP13-88F20.1, HOXD13, TRABD2A, KCNIP2, MAP3K12, TMOD1, GLRXP3, PITX1, HCG4P7,
OSBPL5, SERPINH1P1, CAMK2N1, RGS2, ACBD4, CYP27A1, PTPRU, DAPK2, SAA1, CH25H, MTATP6P13, CTA-351J1.1, ARAP1, CYP24A1, C22orf15, KCNQ3, PTCH1, CRTC1, GRAMD1A, GSTM5, GDPD5, SIX5, CD248, AC069368.3, TNIP2,
EEF1A1P10, RBPMS, CASP1, PLB1, C16orf86, COL16A1, OBSL1, PRRT1, NFATC4, ATP6V0CP3, RSPO3, CPT1C, TCIRG1, PLXNC1, ITPKC, RPL36A-HNRNPH2, TMEM79, AC073610.5, GRIN2D, SMPDL3A, STEAP2, ZNF536, RARRES2, SLC7A7
